# A2780

Organism: Homo sapiens
Source: Enrichr library DepMap WG CRISPR Screens Broad CellLines 2019
Set type: genes whose CRISPR knockout reduces the fitness of a cancer cell line
Resource: https://depmap.org/

Genes (268):
ABCG1 ABT1 ACD ACSL3 ACTR5 ADAR ADNP AIMP2 ALG8 AMY2A ANKRD11 ANKS6 ARF1 ARID2 ARID3A ARMC6 ASF1B ATOX1 ATP5MG ATP5PB ATXN7L3 BCAN BOLA2 BRAT1 BRD2
BRD8 BRPF1 BTF3 C19orf25 C6orf15 CARS2 CCDC137 CCDC144NL CCDC78 CCND2 CCP110 CDCA3 CDK4 CENPP CEP135 CEP152 CEP55 CEP97 CHD1 CHTF18 CHTOP CLK2 CLPS COG6 COG7
CPAMD8 CTBP2 CTDNEP1 CTU1 CWC25 CYB5B CYFIP1 CYP4F11 DAXX DDX17 DDX19B DDX39B DIDO1 DNAJC13 DNAJC19 DOCK6 DOLPP1 DPH1 DPH2 DPPA3 DPPA5 DSCC1 E2F1 EAF1 ELMO2
EP300 EXT1 EXT2 FAAP20 FGFR1 FIS1 FOXL2 FOXRED1 FRG2C GLRX3 GOLGA6L10 GOLGA6L6 GON4L GOT2 GPI GTF2H2 GTPBP10 H2AC18 H2BC15 H3C1 HAPLN2 HAX1 HNRNPA1L2 HS6ST1 ILK
ITGAV ITGB5 KCNA10 KDSR KIF18B KIF20A KIF20B KIF2C KLF7 KMT2B KMT2D KRTAP10-9 KRTAP19-3 LCE1E LCN10 LIG3 LIMS1 LINC02875 LRWD1 LSM10 LSM14A LTBP3 MAP1LC3B MARCHF5 MDM2
MEN1 MEPE MEX3A MGAT1 MOK MRM2 MRPL22 MRPL23 MSL1 MTCH2 MTERF4 MTRNR2L1 MZF1 NABP2 NAGLU NBPF15 NDUFA10 NDUFA9 NDUFAF1 NDUFAF7 NDUFB3 NDUFB5 NDUFB7 NDUFB9 NDUFS1
NDUFS7 NDUFS8 NDUFV1 NFATC2IP NIPBL NOA1 NPIPB6 NSUN4 NXT1 OGFOD1 OGFR OPA1 OR10C1 OR1E2 OR4N2 OR8I2 OST4 OXSM PALB2 PARN PCNX3 PDCL PDE12 PEF1 PFDN4
PIK3CA POLG POLR1G PPP1CC PRAMEF5 PRSS50 PSD4 PSMF1 PTAR1 PTCD1 PTDSS1 PXN RAB4A RAC3 RANBP1 RBM4 RBSN REXO2 RFFL RPS10 RRAS2 RSU1 SCNM1 SETD5 SETX
SGPP1 SHOC2 SIVA1 SLC1A5 SLC35B2 SLC4A5 SLX1A SLX9 SMAGP SMARCA4 SOS1 SPAG5 SPICE1 SRD5A3 SREK1 STN1 TAF12 TAF3 TAF4 TBP TDP2 TEAD3 TEPSIN TMEM165 TMEM242
TREML2 TRIM37 TRIT1 TTF1 TUBD1 TUSC2 TWF1 TXNDC17 UBE2C UBE2J2 UBE2O UQCC2 USE1 USH1G USP17L5 USP19 UTP6 VPS16 VPS37C VPS45 VPS72 VTA1 WARS2 WDR48 WDR59
WDR83 WDR89 WDTC1 WRAP73 WWTR1 XPOT XRCC1 XYLT2 YJEFN3 YWHAZ ZACN ZBTB12 ZC3H3 ZNF133 ZNF335 ZNF593 ZNF658 ZPBP2
